microRNA set: succinate-hydroxymethylglutarate CoA-transferase activity (GO:0047369)
Species: Homo sapiens
Database: miEAA, GO Annotations indirect mature

microRNAs (1):
hsa-miR-26b-5p
